hsa-miR-421
Homo sapiens, Harmonizome dataset TargetScan Predicted Nonconserved microRNA Targets

microRNA 421. microRNAs (miRNAs) are short (20-24 nt) non-coding RNAs that are involved in post-transcriptional regulation of gene expression in multicellular organisms by affecting both the stability and translation of mRNAs. miRNAs are transcribed by RNA polymerase II as part of capped and polyadenylated primary transcripts (pri-miRNAs) that can be either protein-coding or non-coding. The primary transcript is cleaved by the Drosha ribonuclease III enzyme to produce an approximately 70-nt stem-loop precursor miRNA (pre-miRNA), which is further cleaved by the cytoplasmic Dicer ribonuclease to generate the mature miRNA and antisense miRNA star (miRNA*) products. The mature miRNA is incorporated into a RNA-induced silencing complex (RISC), which recognizes target mRNAs through imperfect base pairing with the miRNA and most commonly results in translational inhibition or destabilization of the target mRNA. The RefSeq represents the predicted microRNA stem-loop. [provided by RefSeq, Sep 2009] (NCBI Entrez Gene Database, 693122)

Link: http://www.targetscan.org/cgi-bin/targetscan/vert_70/targetscan.cgi?mirg=hsa-miR-421
Set type: microRNA
Association: target gene-microRNA associations predicted using nonconserved miRNA seed sequences
Measurement: association by computational motif search

Genes (517):
VPS29, HYKK, OR12D3, ARL1, CFAP206, TMPO, PRAME, KHDC3L, SEC11C, NRBP2, SMC1B, MMP8, HIVEP1, TBC1D3C, AARD, BRD10, NR1H4, ZNF626, TMEM202, CFL2, CABLES1, RSL1D1, KRT6B, UTP3, RO60,
ZSCAN4, CCSER1, RBBP7, RND3, TBC1D3F, SLC36A3, SECISBP2, PACRG, GALNT3, SKIC3, RALGAPB, GPD2, CHST9, CALM2, MARK1, PCDHB5, HOMER1, ILF2, C2orf42, RHOT1, PRRC1, DDX55, ZNF33B, LRRC18, ZFYVE16,
ZNF845, RELL1, RNF128, UTS2B, RABGGTB, UPK1B, RTTN, NEUROD6, PRR23C, AKAP1, NFRKB, FPR3, RANBP17, DERL3, TBC1D3H, OTOGL, MTRR, TTPA, NFKBIZ, ADGRL4, PRUNE2, SCAND3, ACE2, TBC1D3, NMU,
TBC1D3B, FMO2, PIEZO2, CCT6A, FBLN1, FRMPD2, ERBIN, SCGB2A1, RDX, SMUG1, ZFP36L2, EID2B, IKZF2, CCDC74B, KIF4A, PPP1R9A, FAM9A, ATP6V1C1, COX11, SPIRE1, FAM9C, GPR26, LMO7, POLR1B, MPV17,
FAM9B, CCDC74A, TMEM132D, ZNF675, SOX17, GMNN, GAN, KCMF1, GOLGA4, TBX22, ARHGAP12, PPM1B, DMRT2, ZNF337, CREBZF, ZIC1, LRRC19, GRIA4, POLR2D, ERI1, RINT1, ZNF721, ARHGEF7, SPOCK3, SRD5A1,
PDE6A, SLC12A2, PCNP, UNC5D, FCRLB, ACSM3, RHOH, CA14, CPS1, KRTAP13-2, EYA2, ZSCAN29, ANKH, ADI1, GORAB, PTPDC1, RIPK4, ZNF605, SLC22A3, ZNF263, SLC35F5, CORO2A, BCL2L15, SLC39A14, ELL2,
MRO, ANO5, LARP4, CA7, NEIL2, VCF2, VAMP3, CNOT4, RCBTB1, TMEM68, KLF11, PCNX4, CCDC14, TOMM70, ATG2B, SUPT7L, NR3C1, SCG2, CADM2, VGLL3, COQ5, PDLIM2, RASA1, VGLL2, ATP7B,
USH2A, ZFR, NR1D2, AGMAT, MKRN1, KMT5B, PRKX, CD164, AK9, CAMTA1, LAMA1, LUC7L2, NCBP2, NIPSNAP2, ERLIN1, GADD45G, DCP2, GAREM1, MBD2, WSCD1, PPIL4, SIRT3, NSUN7, GDAP2, TRMO,
ARL17A, CUX2, DMAC2L, ZNF569, USP29, ABTB3, FMN1, EIF2S1, NYAP2, CACNB4, IDH1, RHOBTB1, SLC7A14, GFOD1, PRXL2C, OSBPL2, PLEKHG1, UNC5CL, MAML1, SLC37A3, PDE4DIP, DUSP10, RNMT, FAM149B1, SUZ12,
KCNE4, SLC10A7, S100A2, SLC22A15, R3HDML, FSTL5, RHBDF1, UBA5, ACTN2, BCLAF3, SERPINB11, NCKAP1, UBE2G2, SVIL, JAKMIP2, TESK2, HOPX, MCTS1, COMMD6, SPOCD1, CYTH3, SLC17A8, SPR, SNRPE, NTHL1,
FBXO38, WBP2NL, PIP4K2A, ZNF474, SOSTDC1, RPS6KA1, BLOC1S6, NARS2, ACOT13, CDKL3, DMRT1, PKHD1, PCDH17, OSBPL8, ENPP1, KRT40, CABP4, CST9, FGF7, LAMB4, EHD1, SAMSN1, TMEM222, UTY, NOD2,
SREK1IP1, RSBN1L, GSTM3, PIGA, EXD2, KBTBD4, B3GALT2, H2AJ, PTF1A, SAFB2, AP3M1, SMAD1, TUBB2A, GART, OAF, LRRC1, STYK1, SCARB2, LIX1, COL19A1, PDE12, DHX9, COL4A1, PTPRZ1, C1GALT1,
DDX21, LY6K, MAP2K3, SLC39A10, BCAS3, EFR3A, SPRR2F, SUMO3, POFUT3, FNBP1L, TLDC2, NUP62CL, CLDN10, VSIG1, ATP8B1, AKR7A2, TANK, POU3F4, GYG2, CFAP52, HYCC1, HSDL1, AMMECR1L, TIMP2, TEX15,
ARV1, SYS1, DCAF17, TP53, HOOK1, EPB41L4B, LCK, SERPINB8, ZNF518B, MGA, TM9SF1, ATPAF1, IMMT, GPR75, FGF14, DUOX2, CHST15, ATP2C1, ZNF619, RAD54L, FASTKD2, POU2F3, CTAGE1, PLCB1, ADAM18,
RFX3, EPN2, KBTBD11, MAP9, CUL4B, WDR35, NEK1, BRIP1, DNAAF4, GOLPH3, TMEM231, ARL13B, WDR33, PPP2R5E, ABCC4, PCBP2, STMN1, PLN, ARMC2, FAM76B, NDUFC1, SLC25A48, ATG4C, RORB, PDGFRB,
RNF146, MED23, FAM216B, RAB2B, PARP11, STK3, DTWD1, AUTS2, ANKRD10, PSME1, MTAP, TLR1, AFF3, SMCO3, PTPN20, IP6K2, MRPL35, ARSA, TRAPPC2, RSBN1, NHLRC1, TRIQK, DIPK2A, ITIH5, ESYT3,
SDE2, AQP6, RAB3GAP1, CYB561D2, REST, DTNA, AP4S1, FAM221B, WDR41, BNIP3L, MSANTD4, SPRR2D, ZNF26, DFFB, MPP7, SLC35E2B, RAD17, CXCL5, MMS19, PROM1, TAF15, SLC24A3, GXYLT2, PPP1CC, TMEM181,
DCN, SLC9D1, FAM220A, PSMD10, KNSTRN, SPG7, PSMD7, TRAPPC8, OGA, SLC35E2A, GZF1, EML4, SPRED2, COXFA4, FBXO42, GJB2, STRN, TMEM161B, ZNF568, FAM32A, MAP3K13, RABGAP1, PECAM1, FBRSL1, SNTB2,
CD40, LEMD3, TBC1D9, TRIM58, STAT1, TRIM43, DIO1, PNPO, NMT2, SPRR2B, TRIM43B, SEPTIN2, ADIPOQ, WDR48, PAH, RALYL, FAM156A, SYT15, ECHDC1, ASPH, LRRC4, FCF1, CNTF, FAM156B, DMXL2,
MMP13, RPL14, PHTF2, THNSL1, ANKRD6, SGPP1, HNRNPH3, GFM1, PHB1, TMEM132E-DT, EMCN, ASAH1, BEND4, NUDT21, NSFL1C, LSM5, RSU1, FOXF1, RAD50, SEMA4D, MATN2, FCRL5, GADD45B, PLD5, FBXL2,
KIAA0753, CD300LB, CCDC117, SNURF, SIM2, MEX3B, CCDC93, SPRR2A, TRIM4, EMG1, SF1, PCMTD2, EFTUD2, TMEM259, RAD51B, RTF1, ZNF12
